retinitis pigmentosa 102
Homo sapiens, Alliance of Genome Resources disease annotations

A retinitis pigmentosa that is charaterized by onset of night blindness and loss of peripheral vision in adolescence, and eventual reduction in visual acuity with progression of disease and that has material basis in heterozygous mutation in the RNU4-2 gene on chromosome 12q24.

Identifier: DOID:0051093
Parent terms: is a autosomal dominant disease; is a retinitis pigmentosa
Evidence codes: IAGP association of genotype and phenotype

Associated genes (1):
- RNU4-2 (RNA, U4 small nuclear 2): implicated, IAGP
